GO term: cerebellar cortex development
Species: Mus musculus
Database: Gene Ontology annotations
Description: The process whose specific outcome is the progression of the cerebellar cortex over time, from its formation to the mature structure. The cerebellar cortex is a thin mantle of gray matter that covers the surface of each cerebral hemisphere. It has a characteristic morphology with convolutions (gyri) and crevices (sulci) that have specific functions. Six layers of nerve cells and the nerve pathways that connect them comprise the cerebellar cortex. Together, these regions are responsible for the processes of conscious thought, perception, emotion and memory as well as advanced motor function.
Identifier: GO:0021695
Parent terms: is a animal gross anatomical part developmental process; part of cerebellum development
Child terms with annotated genes: cerebellar molecular layer development (3); cerebellar Purkinje cell layer development (39); cerebellar granular layer development (19); cerebellar cortex morphogenesis (52); cerebellar cortex maturation (3)
Aspect: biological process
Evidence codes: IEA electronic annotation; IEP expression pattern; IMP mutant phenotype; ISO sequence orthology

Genes annotated directly (9):
- Clp1 (CLP1, cleavage and polyadenylation factor I subunit): involved in, IMP PMID:24766809; IEA; ISO
- Kif14 (kinesin family member 14): involved in, IMP PMID:23308235
- Agtr2 (angiotensin II receptor, type 2): involved in, ISO
- Neurod2 (neurogenic differentiation 2): involved in, IMP PMID:16504944
- Fktn (fukutin): acts upstream of or within, IMP PMID:29360985
- Cdk5 (cyclin dependent kinase 5): acts upstream of or within, IMP PMID:8855328
- Dixdc1 (DIX domain containing 1): involved in, ISO
- Ogdh (oxoglutarate (alpha-ketoglutarate) dehydrogenase (lipoamide)): involved in, IEP PMID:16901643
- Ezh2 (enhancer of zeste 2 polycomb repressive complex 2 subunit): acts upstream of or within, IMP (results in development of cerebral cortex) PMID:20798045

Further genes annotated to more specific terms (65):
- Aars1 (alanyl-tRNA synthetase 1)
- Agtpbp1 (ATP/GTP binding protein 1)
- Arcn1 (archain 1)
- Atg7 (autophagy related 7)
- Atp2b2 (ATPase, Ca++ transporting, plasma membrane 2)
- Atp7a (ATPase, copper transporting, alpha polypeptide)
- Atxn2 (ataxin 2)
- B4galt2 (UDP-Gal:betaGlcNAc beta 1,4- galactosyltransferase, polypeptide 2)
- Cacna1a (calcium channel, voltage-dependent, P/Q type, alpha 1A subunit)
- Cbln1 (cerebellin 1 precursor protein)
- Ccdc134 (coiled-coil domain containing 134)
- Cend1 (cell cycle exit and neuronal differentiation 1)
- Cntnap2 (contactin associated protein-like 2)
- Comt (catechol-O-methyltransferase)
- Coq8b (coenzyme Q8B)
- Dll1 (delta like canonical Notch ligand 1)
- Faim2 (Fas apoptotic inhibitory molecule 2)
- Foxp2 (forkhead box P2)
- Gba1 (glucosylceramidase beta 1)
- Gli1 (GLI-Kruppel family member GLI1)
- Gli2 (GLI-Kruppel family member GLI2)
- Grid2 (glutamate receptor, ionotropic, delta 2)
- Herc1 (HECT and RLD domain containing E3 ubiquitin protein ligase family member 1)
- Hspa5 (heat shock protein family A (Hsp70) member 5)
- Igsf3 (immunoglobulin superfamily, member 3)
- Klhl1 (kelch-like 1)
- Kndc1 (kinase non-catalytic C-lobe domain (KIND) containing 1)
- Ldb1 (LIM domain binding 1)
- Lhx1 (LIM homeobox protein 1)
- Lhx5 (LIM homeobox protein 5)
- Map2k1 (mitogen-activated protein kinase kinase 1)
- Mdk (midkine)
- Myh10 (myosin, heavy polypeptide 10, non-muscle)
- Naglu (alpha-N-acetylglucosaminidase (Sanfilippo disease IIIB))
- Nav2 (neuron navigator 2)
- Nfix (nuclear factor I/X)
- Nrxn1 (neurexin I)
- Ophn1 (oligophrenin 1)
- Pantr2 (POU domain, class 3, transcription factor 3 adjacent noncoding transcript 2)
- Pcnt (pericentrin (kendrin))
- Prox1 (prospero homeobox 1)
- Psap (prosaposin)
- Ptpn11 (protein tyrosine phosphatase, non-receptor type 11)
- Rere (arginine glutamic acid dipeptide (RE) repeats)
- Rfx4 (regulatory factor X, 4 (influences HLA class II expression))
- Rora (RAR-related orphan receptor alpha)
- Serpine2 (serine (or cysteine) peptidase inhibitor, clade E, member 2)
- Sez6 (seizure related gene 6)
- Sez6l (seizure related 6 homolog like)
- Sez6l2 (seizure related 6 homolog like 2)
- Skor2 (SKI family transcriptional corepressor 2)
- Slc25a46 (solute carrier family 25, member 46)
- Smo (smoothened, frizzled class receptor)
- Sptbn2 (spectrin beta, non-erythrocytic 2)
- Trnp1 (TMF1-regulated nuclear protein 1)
- Ttbk2 (tau tubulin kinase 2)
- Ttc21b (tetratricopeptide repeat domain 21B)
- Ttll1 (tubulin tyrosine ligase-like 1)
- Tuba1a (tubulin, alpha 1A)
- Ulk1 (unc-51 like kinase 1)
- Uqcrq (ubiquinol-cytochrome c reductase, complex III subunit VII)
- Usp9x (ubiquitin specific peptidase 9, X chromosome)
- Whrn (whirlin)
- Wnt7a (WNT family member 7A)
- Zfp365 (zinc finger protein 365)
